Organism: Homo sapiens
Source: Enrichr library DepMap CRISPR GeneDependency CellLines 2023
Set type: genes whose CRISPR knockout reduces the fitness of a cancer cell line
Resource: https://depmap.org/

Genes (411):
ABHD11, ACSL4, ADAT3, ADSS2, AK2, AKR1B15, AMY2A, ANKRD34A, ANKRD54, ANTKMT, APH1A, ARF6, ARID2, ARL4D, ARMC10, ARMC6, ARPP19, ATP1B3, ATP23, ATP5MC1, ATP5ME, ATXN7L3, B4GALT3, BAP1, BCL2L12,
BCL6, BCS1L, BGLAP, BRCA2, BRD2, BRI3, BTBD7, C16orf86, C17orf58, C1orf122, C1orf56, C5orf15, C9orf78, CABP2, CACNB3, CAD, CARM1, CARS2, CASS4, CBFB, CCDC24, CCND3, CCNT1, CD19, CD3D,
CD79B, CDC42SE1, CDK2AP2, CDK6, CDS2, CEND1, CEPT1, CERS2, CHCHD3, CHKA, CHTOP, CIT, CKS2, CLK2, CMIP, CNOT11, COA5, COA7, COIL, COQ2, COQ3, CORO6, COX10, COX5B, COX6C,
CPAMD8, CRACDL, CSPG4, CTAGE9, CTRB2, CTXN1, CXCL2, CYB561, CYB561A3, CYB5B, CYC1, DAXX, DEFB129, DERL2, DHODH, DHRS4, DLST, DNAJA1, DNAJB6, DNLZ, DOLK, DPH6, DRAP1, DROSHA, DUXA,
EBF1, EED, EEFSEC, EFNA3, EFR3A, EHMT2, EIF2AK3, EIF3K, EIF3L, EIF4E2, EIF5B, ELOF1, EMC4, EP300, EPC1, EPCAM, EPOP, ERAL1, EXOC4, EXOC8, FAF2, FAM229A, FAM50A, FAR1, FARS2,
FBXL6, FKBP1A, FLVCR1, FOLH1, FOXO3, FOXO3B, FPGS, GABPB2, GATAD2A, GATC, GCN1, GCSH, GIPR, GJC3, GLRX5, GNAI2, GOT2, GSTM3, GSTM4, GTF2H5, H1-2, H2AC25, H2AC7, H3C1, H3C4,
HAPLN4, HDAC1, HMBS, HMGCL, HMGN1, HNRNPA1L2, HOXC10, HSD17B10, HSD17B12, HYI, IDH3A, IL18, IMMT, IMPDH2, IPPK, IRF4, ISYNA1, JTB, KCNJ4, KCNJ9, KIAA1143, KIAA2013, KIF14, KLK5, KNTC1,
KRAS, KREMEN2, KRT31, KRTAP19-7, LAGE3, LARS2, LCMT1, LIAS, LIG1, LIG3, LLPH, LMBR1L, LRP8, LST1, LYRM2, MAMSTR, MARCHF5, MBD6, MBNL1, MBTPS2, MED10, MED19, MED24, MEF2B, MEN1,
METTL1, METTL17, METTL23, MEX3A, MGAT1, MICOS10, MICOS13, MIEN1, MIMS1, MMGT1, MRPL17, MRPL19, MRPL24, MRPL3, MRPL51, MRPL58, MRPS15, MRPS18B, MRPS26, MRPS27, MRPS30, MRPS31, MRPS6, MT1G, MT1X,
MT2A, MTHFD1, MYEOV, MYRF, MZF1, MZT2A, MZT2B, NAA30, NAMPT, NCKAP1L, NCLN, NCOA5, NDUFA13, NDUFA2, NFE2L2, NGRN, NISCH, NPEPPS, NUDT16L1, NUDT17, OR10A4, OR10C1, OR2S2, OR4C46, OR4K1,
OR4N2, OR6C6, OR7G2, OTUB1, OXSM, P3H1, PACS1, PARS2, PAX5, PBX2, PCNX3, PDCD5, PDSS1, PEX1, PFDN4, PHF12, PIK3CD, PLEKHM1, PMM2, POLG2, POLR1G, POLR2M, POMT1, POU2AF1, PPCS,
PPL, PPP2R2A, PRAMEF18, PRCC, PRDM10, PRKRIP1, PRPF39, PRRX2, PSPC1, PSTK, PTBP1, PTCD1, PTDSS1, PTMS, PTTG1, PYM1, RABL2A, RARS2, RBM5, RCOR2, RDH5, RFX2, RGP1, RHOA, RHOF,
RICTOR, RILP, RNASEH1, RNF168, RPE65, RPIA, RPP25L, RPUSD2, RPUSD3, RPUSD4, RRAGC, RRP36, RSRC2, SAMD4B, SAP130, SCARF1, SCG5, SCO2, SCYL1, SDHAF1, SDHB, SEC62, SEMA3F, SEPHS2, SEPSECS,
SETD2, SETDB1, SH3BP5L, SH3GL1, SHC1, SIGLEC11, SINHCAF, SLC1A5, SLC20A1, SLC25A1, SLC25A5, SLC3A2, SLC4A7, SLC7A1, SMG8, SMIM7, SMS, SPAG5, SPINT1, SREBF1, STAG2, SUCLA2, SUCLG1, SUGP2, SUZ12,
SYNPO2L, SYT7, TAC4, TADA3, TAF13, TAFAZZIN, TBC1D10B, TBL1XR1, TCERG1, TECR, TEPSIN, TEX44, THBD, THOC6, TMC2, TMEM164, TMEM167A, TMEM230, TMEM39B, TMEM92, TPH2, TRNAU1AP, TRNP1, TSC22D2, TSEN34,
TSPAN18, TTC19, TTC7A, UBAP2L, UBE2J2, UCHL5, UCN, UGP2, ULBP2, UMPS, UQCC3, UQCR11, UQCRB, VCF2, VOPP1, VPS26A, VTCN1, WDR48, WDR81, WDR86, XRCC2, YEATS2, YPEL3, YWHAG, ZDHHC11,
ZDHHC18, ZFAND5, ZFC3H1, ZMYND8, ZNF143, ZNF217, ZNF593, ZNF696, ZNRD2, ZPBP2, ZRANB2

Gene list: BL-70
